# central nucleus of the inferior colliculus

Organism: Mus musculus (genes given as human orthologs)
Source: Harmonizome dataset Allen Brain Atlas Adult Mouse Brain Tissue Gene Expression Profiles
Set type: tissue
Association: gene-tissue associations by differential expression of gene across tissues
Measurement: gene expression by in situ hybridization

High expression (309):
GIPC2, ACTBL2, MRGPRX4, PLXNA1, GBP2, SEMA3F, KIZ, HYKK, PRSS27, WDFY1, MEI1, FAM3B, EPHB1, KEL, CARS1, IFNA4, ANXA1, P2RY14, GABRB2, OR10S1, NAPSA, ATPSCKMT, CHRNA7, YEATS4, SPTBN4,
PAIP1, NUP35, DDIAS, DENND4B, BIRC3, EIF4E, SOX14, KCNAB3, LRIG3, MAB21L1, TNFRSF11A, APOH, PFAS, LITAF, ZFHX4, SMARCD3, YARS2, CXXC4, SCARF2, SH2D4A, ADGRG6, HJURP, NHERF4, CITED2, ATM,
PPP1R35, KIRREL1, TTN, PPIL4, IQGAP3, FAAP24, ADAMTS9, SHARPIN, RASEF, LRRC3C, NCDN, ZNF426, AGO3, RDM1, ELP6, SACK1F, GIP, PLCXD2, NUDT5, HNRNPM, TFAP2D, S100A14, DEPDC1, SHB, MCUB,
IRX1, RASGRP2, CNTN6, LRRC61, ZNF526, KAT2B, UBQLN2, MSRB3, KLHL6, ASGR2, KCNA2, SPATA25, CDKN3, SLC47A1, RASSF10, COL24A1, VAV2, OTOA, SLC12A5, NETO2, NAXE, ZNF692, VSIG10, EDN2, PLK5,
FOXRED2, ADGRE5, FGD1, ZNF462, LARP6, ADAM12, CRIP1, TRIM37, GLI3, LRRC19, VSTM2B, GFOD2, SOX17, TCF7L2, SMC2, HMGCLL1, L3MBTL4, HAUS7, ABRAXAS1, CBLN2, PTRH1, ACSF3, SEMA7A, NAA50, WFDC9,
HIF1A, ARHGEF10L, SEMA6A, PYGM, PFKFB1, KRT16, KIF2C, ZFHX3, METTL13, GIN1, RPP25, ARID5B, FANCB, NECTIN4, TRIM6-TRIM34, HTRA2, ATXN1, MEIS3, RICTOR, ACBD7, PSMB9, ADAM17, MINPP1, SLC10A3, SST,
MEGF11, GIMAP6, RTKN2, PLAC8L1, SLC37A4, TMEM94, PEX2, SMC1A, CASP8, C3orf62, IRX2, CNTN4, GPR34, ZBTB37, PLXDC1, PIM3, STK24, PHTF1, SP1, OR9Q1, NEU3, ARNT, AP1S2, SPECC1, KCNH5,
SDSL, WBP2NL, RALGAPA2, PRKD1, ACSBG1, SCP2D1, UPK2, GALNT4, KCNQ4, TRIM54, PER3, FAM228A, PALS2, EMB, ITGB3BP, NUBP1, SEMA3B, NDST4, BBS2, SRSF11, HCN1, RDH16, RPTOR, DEPDC1B, ELMOD2,
LMF1, NIPA2, TREH, CNTN5, GPATCH2, ADAD1, TRAP1, ANGPT4, GAMT, CNNM1, CYTH3, FAM221B, RECQL, VEGFA, MYO6, ZNF787, RBM34, MEOX1, COCH, SH3TC2, SLC27A3, PCSK6, ATP7B, GPR33, ARHGEF6,
PCDHB5, POLR3D, BORCS6, RGR, POLA1, CCDC182, LCN6, UBE2E1, SMAD6, TAAR6, MLST8, SYN3, GPAM, ZNF169, INCA1, C9orf152, PGAP6, NCF2, XPNPEP2, POLM, BCLAF3, ANKRD44, ZFAND1, PLA2G4B, SSB,
ODF1, GABRA1, ZFP91, QTGAL, LAMTOR3, PITX1, JSRP1, HMGCL, DNMT3L, DHRS1, PSMC3IP, RUNDC3B, CORO6, GBGT1, ZNF335, CAVIN1, NPY, MDGA2, BPIFB4, CELSR1, VIRMA, TRIM10, PPA2, ZNF398, TLE2,
ZNF385A, CRYBG1, VWC2, KCNT1, PRKAG3, DYDC1, TLCD3B, MMP27, KLHL11, CRISPLD2, RTP1, PIGC, FZD1, TEX47, INTS6L, MRGPRX3, DHX36, TGFBR3, CCDC126, THBS1, MECOM, CARD11, PLIN5, SPECC1L, CACNA1S,
SPRED3, ADARB2, LIN28A, ZNF641, DEF6, ACAP1, SHC3, TCEAL7, XAF1

Low expression (380):
C19orf47, VMA22, LOX, ALDH16A1, MGAT1, SPACA1, YAP1, PCSK4, DHX30, MYL6B, ATP11B, FGF3, AIMP2, RAG1, KIF26A, CAMK1G, SRBD1, GLS, MYO5B, C16orf96, EXO5, TMEM248, ZXDC, CNOT6L, BAIAP2L2,
ILKAP, EXOSC6, RAB3B, TOP3B, FGD2, PLOD2, KRT28, ACTN4, RNPS1, GTF3C5, TOMM6, HGFAC, SNRNP27, TMEM53, ISY1-RAB43, CMPK1, GPR174, DCXR, BCL2L2, ARHGAP25, TMEM39B, STK4, MYOM2, RABL2A, RIN2,
LARP1, ARF3, CARM1, TERF1, PNMA2, AP4M1, LRRC57, SRMS, TAPBPL, KCNJ6, EIF2B2, EXOC7, SMC5, RFC4, FDFT1, NUP43, MRPL32, H2BC10, LRP5, PGLYRP3, PIK3R4, CCDC177, MACIR, CPA5, PDZK1,
EGLN2, DPEP1, SERP1, SLC44A3, JMJD8, TRIR, DNAJA4, PLBD1, TRMT6, TRHDE, EMILIN2, EFL1, RIOX2, SASS6, BPIFB1, OSGIN1, BANF2, SHROOM1, RPL18A, ACTG1, SYT4, ASPN, IFNE, KCNG3, ACVR1C,
ZFAND2B, RALGPS2, CHCHD5, POLR2B, RBM4B, KNL1, EIF2S1, GASK1A, LMO7, RPN1, TCEAL5, ZNF474, ASPM, TSR3, GLT6D1, NFU1, FAM53A, CNOT1, CDCA7, ENKD1, ACADSB, PROZ, TMPRSS12, MIA2, CRIM1,
MRPL27, ZFP42, ARHGDIA, RUFY4, NAB1, LMBRD1, AURKB, MAPK1IP1L, DAZ2, ELOVL7, IFT52, EFHD1, TRPC5, SIDT1, SMIM8, YPEL1, NUCB2, QTRT1, RPS19, PPFIA2, APOL6, TRMT5, THOP1, SLC25A32, CAAP1,
SNX5, TRMT1L, ULBP1, MTIF2, NHP2, MMS19, DPH6, B3GALNT1, TLE1, GABRA2, ZNF488, TEX28, NFYA, ASCC3, TEX22, F9, EARS2, NTRK3, ACACB, PEAK1, CLPTM1L, PRKAG2, ACY3, ZDHHC5, GNA14,
IL34, ORMDL3, PABPC4L, MDC1, MTERF4, EMC9, SAV1, PCGF6, NR2E3, YDJC, XPC, TRAPPC5, TRAFD1, PAN3, LMAN2L, ZBTB21, SLC45A2, HOXC9, IL4, ACAA2, C1orf35, AMDHD2, SEC63, YBX1, GPR62,
USE1, PLET1, PRC1, SMG5, LIAS, TMEM79, GLMP, MNX1, NAA60, GNPNAT1, NLE1, DHCR7, ILF2, GK, KCNK7, COQ8B, TXNDC2, TMEM52, IL6R, RFC2, POC1A, MPG, REX1BD, MAB21L3, SLC35D2,
PWP1, TARM1, F2, OMA1, GPX8, GNG4, MEP1A, KAT7, PPP2CA, POGLUT2, ANXA7, SPMIP9, FIS1, FMO2, TOR4A, GPR65, GLB1L2, CXCL10, DPH7, EPHA7, ADI1, GRM2, EIF3M, NADSYN1, EPM2AIP1,
RAB27A, RCCD1, VIPR2, FBXO8, FANCG, G6PC1, HAUS8, PARVG, HEATR1, TAAR5, LDLRAP1, SI, TMA16, DHRS4, EFS, TMEM205, TRAPPC2L, TTR, PFDN2, GRHL1, TBC1D8B, ACVR2B, LYPD4, BNIPL, GPR61,
GOLGA4, IKZF3, SLC22A14, MAB21L2, MRPS12, CD226, VPS37C, KICS2, UGT1A3, CCDC32, FTCD, SPATA13, RNF121, NUF2, NRP2, C3orf38, WDR47, CMTR1, RPL22, DTNBP1, TP53RK, CRIP3, RPS13, RASSF7, MMP17,
TMEM186, AZIN1, PPP2R1B, UFSP1, NATD1, TARS1, DYTN, CDC42EP2, ANKMY2, WEE2, TAF4B, PRLR, ZNF410, GCC2, H1-8, GIMAP8, RAB44, FGF19, CDC42BPG, PUSL1, ENTREP1, CNGA1, DCAF5, ABL2, CHRD,
FADS1, TNFRSF8, ABHD5, LAMA3, SLC22A24, NAA16, BCAT2, GALC, KCNV2, RNF224, SPTLC1, ZDHHC4, COLEC11, RNF167, WDR17, DOK5, GALR1, LMO1, TAF7L, DDN, RRM2, PCGF1, FOXA3, MEPCE, KERA,
OR2T1, DEPDC7, SLC51A, MBTD1, FABP3, SERPINA3, WBP4, MTHFR, UTP4, VPS28, MLF1, ZNF786, NIM1K, SULT1C3, DPPA4, TRPC7, SLC13A1, EEFSEC, FBXO42, GPRC5A, SLC26A8, SNX10, HOMER2, PITHD1, ENTPD5,
TSEN34, SYT17, RORC, FBXL21P, KLHL26
